microRNA set: NONHSAG053918
Species: Homo sapiens
Database: miEAA, NPInter mature

microRNAs (4):
- hsa-miR-214-5p
- hsa-miR-1251-5p
- hsa-miR-129-5p
- hsa-miR-129-2-3p
